# peptidase complex

Organism: Macaca mulatta
Source: Gene Ontology annotations
Aspect: cellular component
Evidence codes: IEA electronic annotation

A protein complex which is capable of peptidase activity.

Genes annotated directly: part of, IEA (11):
DMPK, ERAP1, ERAP2, FAP, TRIM27, USP1, USP12, USP46, USP7, WDR20, WDR48

Further genes annotated to more specific terms (115):
- A0A1D5QCD4
- A0A1D5R5G3
- AFG3L2 (AFG3 like matrix AAA peptidase subunit 2)
- ATXN7L3 (ataxin 7 like 3)
- CAPN2 (calpain 2)
- CAPNS1 (calpain small subunit 1)
- CASP2 (caspase 2)
- CASP8 (caspase 8)
- CASP9 (caspase 9)
- CFH (complement factor H)
- CFLAR (CASP8 and FADD like apoptosis regulator)
- CRADD (CASP2 and RIPK1 domain containing adaptor with death domain)
- ENY2 (ENY2 transcription and export complex 2 subunit)
- ESPL1 (extra spindle pole bodies like 1, separase)
- F3 (coagulation factor III, tissue factor)
- F7 (coagulation factor VII)
- F7ALC4
- F7HHF9
- FADD (Fas associated via death domain)
- FCN3 (ficolin 3)
- GPAA1 (glycosylphosphatidylinositol anchor attachment 1)
- HTRA2 (HtrA serine peptidase 2)
- IMMP1L (inner mitochondrial membrane peptidase subunit 1)
- IMMP2L (inner mitochondrial membrane peptidase subunit 2)
- KAT2A (lysine acetyltransferase 2A)
- LOC100427418 (uncharacterized LOC100427418)
- LOC100429227 (transcription factor SPT20 homolog-like 2)
- LOC693577 (26S proteasome regulatory subunit 10B)
- LOC696079 (signal peptidase complex catalytic subunit SEC11A-like)
- LOC699631 (proteasome subunit alpha type-6)
- LOC707684 (signal peptidase complex subunit 2)
- LOC712405
- MBL2 (mannose binding lectin 2)
- PAAF1 (proteasomal ATPase associated factor 1)
- PIDD1 (p53-induced death domain protein 1)
- PIGK (phosphatidylinositol glycan anchor biosynthesis class K)
- PIGS (phosphatidylinositol glycan anchor biosynthesis class S)
- PIGT (phosphatidylinositol glycan anchor biosynthesis class T)
- PIGU (phosphatidylinositol glycan anchor biosynthesis class U)
- PLAU (plasminogen activator, urokinase)
- PLAUR (plasminogen activator, urokinase receptor)
- PMPCA (peptidase, mitochondrial processing subunit alpha)
- PMPCB (peptidase, mitochondrial processing subunit beta)
- PRICKLE1 (prickle planar cell polarity protein 1)
- PSMA1 (proteasome 20S subunit alpha 1)
- PSMA2 (proteasome 20S subunit alpha 2)
- PSMA3 (proteasome 20S subunit alpha 3)
- PSMA4 (proteasome 20S subunit alpha 4)
- PSMA5 (proteasome 20S subunit alpha 5)
- PSMA6 (proteasome 20S subunit alpha 6)
- PSMA7 (proteasome 20S subunit alpha 7)
- PSMA8 (proteasome 20S subunit alpha 8)
- PSMB1 (proteasome 20S subunit beta 1)
- PSMB10 (proteasome 20S subunit beta 10)
- PSMB11 (proteasome subunit beta 11)
- PSMB2 (proteasome 20S subunit beta 2)
- PSMB3 (proteasome 20S subunit beta 3)
- PSMB4 (proteasome 20S subunit beta 4)
- PSMB5 (proteasome 20S subunit beta 5)
- PSMB6 (proteasome 20S subunit beta 6)
- PSMB7 (proteasome 20S subunit beta 7)
- PSMB8 (proteasome 20S subunit beta 8)
- PSMB9 (proteasome 20S subunit beta 9)
- PSMC1 (proteasome 26S subunit, ATPase 1)
- PSMC2 (proteasome 26S subunit, ATPase 2)
- PSMC3 (proteasome 26S subunit, ATPase 3)
- PSMC4 (proteasome 26S subunit, ATPase 4)
- PSMC5 (proteasome 26S subunit, ATPase 5)
- PSMC6 (proteasome 26S subunit, ATPase 6)
- PSMD1 (proteasome 26S subunit, non-ATPase 1)
- PSMD10 (proteasome 26S subunit, non-ATPase 10)
- PSMD11 (proteasome 26S subunit, non-ATPase 11)
- PSMD12 (proteasome 26S subunit, non-ATPase 12)
- PSMD13 (proteasome 26S subunit, non-ATPase 13)
- PSMD14 (proteasome 26S subunit, non-ATPase 14)
- PSMD2 (proteasome 26S subunit ubiquitin receptor, non-ATPase 2)
- PSMD3 (proteasome 26S subunit, non-ATPase 3)
- PSMD4 (proteasome 26S subunit ubiquitin receptor, non-ATPase 4)
- PSMD5 (proteasome 26S subunit, non-ATPase 5)
- PSMD6 (proteasome 26S subunit, non-ATPase 6)
- PSMD7 (proteasome 26S subunit, non-ATPase 7)
- PSMD8 (proteasome 26S subunit, non-ATPase 8)
- PSMD9 (proteasome 26S subunit, non-ATPase 9)
- PSME1 (proteasome activator subunit 1)
- PSME2 (proteasome activator subunit 2)
- PSME3 (proteasome activator subunit 3)
- PSME4 (proteasome activator subunit 4)
- PTTG1 (PTTG1 regulator of sister chromatid separation, securin)
- SEC11A (SEC11 homolog A, signal peptidase complex subunit)
- SEC11C (SEC11 homolog C, signal peptidase complex subunit)
- SEM1 (SEM1 26S proteasome subunit)
- SGF29 (SAGA complex associated factor 29)
- SPCS1 (signal peptidase complex subunit 1)
- SPCS2 (signal peptidase complex subunit 2)
- SPCS3 (signal peptidase complex subunit 3)
- SPG7 (SPG7 matrix AAA peptidase subunit, paraplegin)
- SUPT20H (SPT20 homolog, SAGA complex component)
- SUPT3H (SPT3 homolog, SAGA and STAGA complex component)
- SUPT7L (SPT7 like, STAGA complex subunit gamma)
- TADA1 (transcriptional adaptor 1)
- TADA2B (transcriptional adaptor 2B)
- TADA3 (transcriptional adaptor 3)
- TAF10 (TATA-box binding protein associated factor 10)
- TAF12 (TATA-box binding protein associated factor 12)
- TAF5L (TATA-box binding protein associated factor 5 like)
- TAF6 (TATA-box binding protein associated factor 6)
- TAF6L (TATA-box binding protein associated factor 6 like)
- THBD (thrombomodulin)
- TRRAP (transformation/transcription domain associated protein)
- UBQLN4 (ubiquilin 4)
- UBR1 (ubiquitin protein ligase E3 component n-recognin 1)
- UQCRC1 (ubiquinol-cytochrome c reductase core protein 1)
- USP22 (ubiquitin specific peptidase 22)
- VCP (valosin containing protein)
- ZFAND2B (zinc finger AN1-type containing 2B)

Identifier: GO:1905368
Synonyms: protease complex
Parent terms: is a catalytic complex
Child terms with annotated genes: SAGA complex (19); m-AAA complex (2); serine-type peptidase complex (19); endopeptidase complex (92)
